Gene set: GO:0005675
Species: Homo sapiens
Database: Enrichr library Jensen COMPARTMENTS
Set type: proteins located in a subcellular compartment
Resource: http://compartments.jensenlab.org/

Genes (9):
- GTF2H1 (general transcription factor IIH subunit 1)
- CCNH (cyclin H)
- GTF2H3 (general transcription factor IIH subunit 3)
- ERCC3 (ERCC excision repair 3, TFIIH core complex helicase subunit)
- GTF2H2 (general transcription factor IIH subunit 2)
- MMS19 (MMS19 cytosolic iron-sulfur assembly component)
- ERCC2 (ERCC excision repair 2, TFIIH core complex helicase subunit)
- CDK7 (cyclin dependent kinase 7)
- MNAT1 (MNAT1 component of CDK activating kinase)
